Eosinophil, Spleen
Mus musculus, CellMarker 2.0

Cell Ontology: CL:0000771
Papers: A sulfonamide sialoside analog for targeting Siglec-8 and -F on immune cells. Journal of the American Chemical Society 2019 (PMID 31460762)
Tissue: Spleen
Condition: normal

Marker genes (2):
- Ccr3 (C-C motif chemokine receptor 3): experiment (PMID 31460762)
- Itgam (integrin alpha M): experiment (PMID 31460762)
